Curated Gene Ontology annotations of one organism
Evidence codes: IDA direct assay

cytolysis in another organism (biological process, GO:0051715)
- A0A088FLK9 (Peptidoglycan recognition protein family domain-containing protein): involved in, IDA PMID:26375388

Organism: Thermus phage 2631
